Organism: Homo sapiens
Source: Probes & Drugs

Targets (78):
- PTK2 (protein tyrosine kinase 2): biochemical pActivity 8.41
- IGF1R (insulin like growth factor 1 receptor): inhibitor; biochemical pActivity 7.61; cellular pActivity 6.83
- FGFR4 (fibroblast growth factor receptor 4): biochemical pActivity 6.74
- FRK (fyn related Src family tyrosine kinase): biochemical pActivity 7.28
- MARK3 (microtubule affinity regulating kinase 3): biochemical pActivity 6.9
- CAMK2G (calcium/calmodulin dependent protein kinase II gamma): biochemical pActivity 7.32
- PRKD3 (protein kinase D3): biochemical pActivity 7.02
- ERBB4 (erb-b2 receptor tyrosine kinase 4): inhibitor; biochemical pActivity 7.57
- BRSK2 (BR serine/threonine kinase 2): biochemical pActivity 6.9
- SIK2 (salt inducible kinase 2): biochemical pActivity 6.33
- MELK (maternal embryonic leucine zipper kinase): biochemical pActivity 6.05
- VHL (von Hippel-Lindau tumor suppressor): cellular pActivity 6.27
- CAMKK2 (calcium/calmodulin dependent protein kinase kinase 2): biochemical pActivity 7.09
- JAK2 (Janus kinase 2): biochemical pActivity 6.81
- CD74 (CD74 molecule): cellular pActivity 7.82
- LCK (LCK proto-oncogene, Src family tyrosine kinase): biochemical pActivity 6.29
- MARK2 (microtubule affinity regulating kinase 2): biochemical pActivity 7.03
- TSSK1B (testis specific serine kinase 1B): biochemical pActivity 8.36
- RPS6KA6 (ribosomal protein S6 kinase A6): biochemical pActivity 7.38
- RPS6KA1 (ribosomal protein S6 kinase A1): biochemical pActivity 7.52
- KIT (KIT proto-oncogene, receptor tyrosine kinase): biochemical pActivity 6.96
- ABL1 (ABL proto-oncogene 1, non-receptor tyrosine kinase): inhibitor; biochemical pActivity 6.62
- RPS6KA3 (ribosomal protein S6 kinase A3): biochemical pActivity 7.58
- PTGS1 (prostaglandin-endoperoxide synthase 1): biochemical pActivity 4.58
- ALK (ALK receptor tyrosine kinase): inhibitor; biochemical pActivity 9.43; cellular pActivity 8.43; drug target
- INSRR (insulin receptor related receptor): biochemical pActivity 7.35
- CLK1 (CDC like kinase 1): biochemical pActivity 7.64
- PTK6 (protein tyrosine kinase 6): biochemical pActivity 8.39
- FGFR3 (fibroblast growth factor receptor 3): biochemical pActivity 6.45
- PRKD2 (protein kinase D2): biochemical pActivity 6.54
- PHKG2 (phosphorylase kinase catalytic subunit gamma 2): biochemical pActivity 6.97
- HRH3 (histamine receptor H3): biochemical pActivity 5.6
- MET (MET proto-oncogene, receptor tyrosine kinase): inhibitor; biochemical pActivity 7.16
- FGFR2 (fibroblast growth factor receptor 2): biochemical pActivity 6.66
- CAMK2D (calcium/calmodulin dependent protein kinase II delta): biochemical pActivity 7.54
- CSK (C-terminal Src kinase): biochemical pActivity 6.48
- LYN (LYN proto-oncogene, Src family tyrosine kinase): biochemical pActivity 6.62
- RPS6KA2 (ribosomal protein S6 kinase A2): biochemical pActivity 7.89
- EGFR (epidermal growth factor receptor): inhibitor; biochemical pActivity 6.89; cellular pActivity 6.89
- FGFR1 (fibroblast growth factor receptor 1): biochemical pActivity 7.14
- CHEK1 (checkpoint kinase 1): biochemical pActivity 7.52
- STK10 (serine/threonine kinase 10): biochemical pActivity 6.91
- LTK (leukocyte receptor tyrosine kinase): biochemical pActivity 7.85
- INSR (insulin receptor): binding agent, inhibitor; biochemical pActivity 6.71; cellular pActivity 5.03
- TAOK1 (TAO kinase 1): biochemical pActivity 6.31
- ERBB2 (erb-b2 receptor tyrosine kinase 2): inhibitor; biochemical pActivity 7.38
- PTK2B (protein tyrosine kinase 2 beta): biochemical pActivity 7.62
- MAP3K9 (mitogen-activated protein kinase kinase kinase 9): biochemical pActivity 6.66
- HCK (HCK proto-oncogene, Src family tyrosine kinase): biochemical pActivity 6.7
- RET (ret proto-oncogene): biochemical pActivity 7.57
- FES (FES proto-oncogene, tyrosine kinase): biochemical pActivity 8.46
- BTK (Bruton tyrosine kinase): biochemical pActivity 6.17
- BRSK1 (BR serine/threonine kinase 1): biochemical pActivity 6.47
- EML4 (EMAP like 4): cellular pActivity 7.26
- SRC (SRC proto-oncogene, non-receptor tyrosine kinase): biochemical pActivity 6.8
- BLK (BLK proto-oncogene, Src family tyrosine kinase): biochemical pActivity 6.87
- PRKD1 (protein kinase D1): biochemical pActivity 6.71
- ROS1 (ROS proto-oncogene 1, receptor tyrosine kinase): biochemical pActivity 8.72
- FGR (FGR proto-oncogene, Src family tyrosine kinase): biochemical pActivity 6.31
- CSF1R (colony stimulating factor 1 receptor): biochemical pActivity 6.45
- AURKA (aurora kinase A): biochemical pActivity 6.84
- FLT4 (fms related receptor tyrosine kinase 4): biochemical pActivity 7.24
- TSSK2 (testis specific serine kinase 2): biochemical pActivity 6.86
- MKNK1 (MAPK interacting serine/threonine kinase 1): biochemical pActivity 7.06
- MARK1 (microtubule affinity regulating kinase 1): biochemical pActivity 6.9
- CLK2 (CDC like kinase 2): biochemical pActivity 6.62
- FER (FER tyrosine kinase): biochemical pActivity 8.89
- SDC4 (syndecan 4): cellular pActivity 7.8
- NUAK1 (NUAK family kinase 1): biochemical pActivity 7.33
- FYN (FYN proto-oncogene, Src family tyrosine kinase): biochemical pActivity 6.7
- CRBN (cereblon): cellular pActivity 7.85
- PLK1 (polo like kinase 1): biochemical pActivity 6.21
- LRRK2 (leucine rich repeat kinase 2): biochemical pActivity 7.29
- YES1 (YES proto-oncogene 1, Src family tyrosine kinase): biochemical pActivity 7.72
- CHEK2 (checkpoint kinase 2): biochemical pActivity 8.22
- FLT3 (fms related receptor tyrosine kinase 3): inhibitor; biochemical pActivity 8.68; cellular pActivity 6.63
- KDR (kinase insert domain receptor): biochemical pActivity 6.42
- SLC34A2 (solute carrier family 34 member 2): cellular pActivity 7.64

Compound: brigatinib
